Organism: Saccharomyces cerevisiae S288C
Source: Gene Ontology annotations
Aspect: biological process
Evidence codes: IBA biological aspect of ancestor; IDA direct assay; IGI genetic interaction; IMP mutant phenotype

Genes annotated directly (5):
- AIM24 (Aim24p): involved in, IMP PMID:24714493; IBA
- MBA1 (Mba1p): involved in, IDA PMID:11381092
- PHB1 (prohibitin subunit PHB1): involved in, IGI with UPS2 PMID:19221197; IMP PMID:19221197
- SHE9 (She9p): involved in, IMP PMID:12591915; IBA
- TAZ1 (lysophosphatidylcholine acyltransferase): involved in, IMP PMID:14651618; IBA

Further genes annotated to more specific terms (38):
- ACL4 (Acl4p)
- ATP14 (F1F0 ATP synthase subunit h)
- ATP20 (F1F0 ATP synthase subunit g)
- BCS1 (bifunctional AAA family ATPase chaperone/translocase BCS1)
- COX18 (membrane insertase COX18)
- FZO1 (mitofusin)
- MDM38 (ribosome-binding protein MDM38)
- MGM1 (dynamin-related GTPase MGM1)
- MGR2 (Mgr2p)
- MIC10 (Mic10p)
- MIC12 (Mic12p)
- MIC19 (Mic19p)
- MIC26 (Mic26p)
- MIC27 (Mic27p)
- MIC60 (Mic60p)
- MRX15 (Mrx15p)
- MSS2 (Mss2p)
- OXA1 (membrane insertase OXA1)
- PNT1 (Pnt1p)
- SDH3 (succinate dehydrogenase cytochrome b subunit SDH3)
- TIM10 (protein transporter TIM10)
- TIM11 (F1F0 ATP synthase subunit e)
- TIM12 (Tim12p)
- TIM13 (protein translocase subunit TIM13)
- TIM17 (protein transporter TIM17)
- TIM18 (Tim18p)
- TIM21 (Tim21p)
- TIM22 (translocation channel protein TIM22)
- TIM23 (protein transporter TIM23)
- TIM50 (protein translocase subunit TIM50)
- TIM54 (Tim22-complex subunit TIM54)
- TIM8 (protein transporter TIM8)
- TIM9 (protein transporter TIM9)
- TOM70 (protein channel TOM70)
- TOM71 (protein channel TOM71)
- UGO1 (mitofusin complex protein UGO1)
- UPS2 (Ups2p)
- YLH47 (Ylh47p)

GO term: inner mitochondrial membrane organization
A process that is carried out at the cellular level which results in the assembly, arrangement of constituent parts, or disassembly of the mitochondrial inner membrane.
Identifier: GO:0007007
Synonyms: inner mitochondrial membrane organisation; mitochondrial inner membrane organization
Parent terms: is a mitochondrial membrane organization
Child terms with annotated genes: protein insertion into mitochondrial inner membrane from matrix (9); cristae formation (11); protein insertion into mitochondrial inner membrane (18); mitochondrial inner membrane fusion (3)
